Organism: Xenopus tropicalis
Source: Gene Ontology annotations
Aspect: biological process
Evidence codes: ISS sequence or structural similarity

Genes annotated directly (2):
- ppp1cc (protein phosphatase 1, catalytic subunit, gamma isozyme): acts upstream of or within, ISS
- dusp29 (dual specificity phosphatase 29): acts upstream of or within, ISS

GO term: protein dephosphorylation
The process of removing one or more phosphoric residues from a protein.
Identifier: GO:0006470
Synonyms: protein amino acid dephosphorylation
Parent terms: is a dephosphorylation; is a protein modification process
